Organism: Macaca mulatta
Source: Gene Ontology annotations
Aspect: biological process
Evidence codes: IEA electronic annotation

Genes annotated directly (1):
- LRRK2 (leucine rich repeat kinase 2): involved in, IEA

Further genes annotated to more specific terms (42):
A0A1I7Q488, A0A5F7ZV16, ADIPOQ, AGGF1, CALCR, GHRH, IAPP, MC1R, MYOM1, NPS, NPSR1, PDE10A, PDE11A, PDE1A, PDE1B, PDE1C, PDE3A, PDE3B, PDE4A, PDE4B, PDE4C, PDE4D, PDE5A, PDE6A, PDE6B,
PDE6C, PDE7A, PDE7B, PDE8A, PDE9A, PJA1, PJA2, PRKAR1A, PRKAR1B, PRKAR2A, PRKAR2B, RAB13, RAMP3, RBM12, STK25, TTN, VIP

GO term: regulation of cAMP/PKA signal transduction
Any process that modulates the frequency, rate or extent of cAMP/PKA signal transduction.
Identifier: GO:0141161
Synonyms: regulation of cAMP/PKA signaling
Parent terms: is a regulation of intracellular signal transduction
Regulates: regulates cAMP/PKA signal transduction
Child terms with annotated genes: negative regulation of cAMP/PKA signal transduction (27); positive regulation of cAMP/PKA signal transduction (15)
